Atypical Lymphocyte
Homo sapiens, Harmonizome dataset DisGeNET Gene-Phenotype Associations

Link: https://www.disgenet.org/browser/0/1/0/C0221277
Set type: phenotype
Association: gene-phenotype associations curated from genetic association studies
Measurement: genetic association by data aggregation from genome-wide association and other genetic association studies

Genes (12):
RAG1 IL2RG TNFRSF1B TNFRSF13B LIG4 IL7R CHD7 RAG2 CTLA4 DCLRE1C ADA CD28
